# familial sick sinus syndrome

Organism: Homo sapiens
Source: GenCC gene-disease validity submissions

Genes (3):
- GNB2 (G protein subunit beta 2): supportive (autosomal dominant, Orphanet) PMID:28219978
- HCN4 (hyperpolarization activated cyclic nucleotide gated potassium channel 4): supportive (autosomal dominant, Orphanet)
- SCN5A (sodium voltage-gated channel alpha subunit 5): supportive (autosomal dominant, Orphanet)

Identifier: MONDO:0012061
